Transcription factor: DUX4 (double homeobox 4)
Species: Homo sapiens
Database: ChEA3 tissue library, heart
Content: genes co-expressed with the factor in samples of this tissue

Co-expressed genes (300):
RP11-616K22.1 AC090602.2 OCLM COX6CP13 RP11-157F20.1 RP11-300D11.3 GTF3AP2 AP000687.1 RP11-17P16.2 AIG1P1 TPM3P1 PHB1P2 RP11-571F15.2 RP11-287J9.1 MTCYBP14 MTND2P23 RP11-241J12.1 NDUFA5P2 RP11-8L18.2 AC021876.4 RP11-927P21.12 AOX2P KLKP1 CTA-331F8.1 RPL7P26
RPL18AP7 AP000580.1 CFL1P3 MGAT4EP RPL5P1 CTC-493P15.2 EDDM3B ANKRD61 RPL36AP41 RP11-697H9.5 RP11-175B9.3 IGFL3 CFAP144P1 VDAC2P2 PTMAP1 RPL5P14 RP11-257K9.8 OFD1P17 KB-1907C4.2 PAICSP1 RP11-383J24.2 AC104978.1 RPL7L1P10 CTD-2010I16.1 KCNRG
CTC-470E21.1 FAM197Y3 RPL12P15 BOLA2P2 LRRC18 HDAC1P2 CCDC83 RPS2P44 SLC2A3P1 RP11-536L3.4 RP11-370B6.1 RP11-342L8.2 RP11-21G15.1 SETP12 POLR2KP1 PTPN2P1 RPL5P4 AC114812.9 SPDYE21 INTS4P1 MASP2 RP11-713H12.1 RP11-357G3.1 RP11-477L16.2 PAPOLB
AC004076.7 HNRNPRP1 RAX2 CTC-571O20.1 LSM3P4 KARS1P1 CYCSP4 CTA-276O3.4 RP11-820K3.2 RPL17P17 FKBP6 DNAJC19P5 CTD-2339M3.1 PATE4 EBAG9P1 RP3-399J4.4 RPL7P11 KLHL10 RAP1AP PRMT1P1 NANOGP5 RBMS2P1 ACSBG2 CTD-2290C23.2 UTS2B
H1-1 ACTP1 RP11-347C18.4 SETP10 DCDC2B AC024067.1 VN1R82P RP11-677M14.6 MRPL53P1 RP11-585F1.6 RP11-151F5.2 ITGB1P1 RP11-244H3.4 RP1L1 ALG3P1 AMELX RP11-792A8.3 DPPA5P1 CTD-2194F4.2 RP11-589M4.4 ABCC13 RP11-57C19.6 ARR3 DHFRP1 RP11-116B19.2
RP11-10L12.1 RP11-203L2.3 RP11-274J7.3 EEF1AKMT3 RPL13P4 RP11-548K12.4 LYG2 RSL24D1P8 QRSL1P3 MMP21 RPS15AP10 EPS15P1 AP000662.9 EDDM3A RP6-127F18.2 RIMKLBP1 IRF5P1 RP11-797J4.1 RAP1BP1 RP11-214K3.5 RP11-1H15.1 ZNF29P RP11-254B13.4 RP11-328C8.2 CTD-2270N23.1
RP3-525L6.2 OR7A5 RP11-638L3.4 RP11-188C12.2 RANP9 RP11-793H13.12 COX6CP10 FCRLA SPATA12 CTD-2037K23.1 SSX7 RP11-49K24.5 RP11-662B19.1 RP11-95I19.2 CTC-260E6.7 PSMD10P1 CTD-2062A1.2 RP11-539G18.1 TTC34 DNAJC19P8 RP11-592N21.1 SIPA1L1 BTBD18 SEPTIN7P1 PHB1P6
RP11-527L4.9 SNRPGP15 YBX1P7 OR10A4 UGT1A1 GJD4 MTND5P28 LHX4 RPL7AP23 GTF2IP23 COX5BP3 RP11-312B8.2 GPR39 RPS15AP34 OR5C1 KRT17P7 CEP295NL RP3-468K18.7 PRPS1P2 RP11-382D8.3 RP11-330M2.3 RP11-452G18.1 HMGB1P17 OR7E7P RP5-875H3.2
RPL34P21 OR7E162P RP11-162A23.5 ARL5AP3 NDUFB4P3 RP11-52I18.1 RPL7P25 RP11-407P18.1 RP11-346C16.1 EDDM3DP RP11-249L21.2 MARCKSL1P1 BNIP3P39 CMTM1 AC006987.4 RP11-529H22.1 AC090286.2 RP11-460E7.8 AC243790.1 RP11-493E3.1 CACYBPP1 RAB5CP1 RP11-537I16.2 MAK RP11-8H2.1
DDX18P1 RP11-82O19.2 FBXW12 RP11-27I1.6 MSH5 RP11-359I18.1 RP11-526K21.2 RPL12P11 SF3A3P1 SERBP1P5 ATP5MFP6 ROS1 TCEA1P4 RP11-343H5.4 INSL4 EIF4EBP1P1 RP11-220I1.4 DNAH11 RFX7 UBE2FP3 RP11-369K16.1 FAM86MP FADS6 COQ10BP2 XXBAC-B476C20.11
CASP2 PDLIM1P4 CDCA4P1 RP5-1042K10.12 DIAPH3 IFNW1 RP1-164F3.8 ZNF852 HSPA8P15 JTBP1 RP11-707G14.8 NPM1P13 HIGD1AP17 MPP4 RPS2P41 TMCO5A AC254944.1 RP11-417N10.5 CTD-2561J22.3 RP11-73M18.11 CYP2D8P CTD-2017C7.3 RP11-332O19.2 RP3-521E19.3 RP11-708L7.9
DRC2 MRPS36P4 RP11-330L19.2 CTD-2258A20.3 RP1-130G2.1 RP11-333E13.2 KNOP1P2 AC074338.4 AP000705.8 AC013429.5 PCNPP5 TSSK3 TAS2R40 SYF2P2 IFIT6P MTND3P1 RP11-316K19.3 EIF1P1 RP11-320P11.1 BRD7P4 SUCLG2P4 RP11-62G11.1 PSTK ATP6V1G1P7 RP11-93O14.1
